enoyl-CoA hydratase activity (GO:0004300)
Mus musculus, miEAA, GO Annotations indirect mature

microRNAs (18):
mmu-miR-466d-5p, mmu-miR-324-3p, mmu-miR-467f, mmu-miR-376c-3p, mmu-miR-466n-5p, mmu-miR-466k, mmu-miR-669p-5p, mmu-miR-669f-3p, mmu-miR-362-3p, mmu-miR-669f-5p, mmu-miR-329-3p, mmu-miR-466l-5p, mmu-miR-669l-5p, mmu-miR-466f-3p, mmu-miR-669a-5p, mmu-miR-466i-5p, mmu-miR-466i-3p, mmu-miR-301b-3p
